Organism: Drosophila melanogaster
Source: FlyBase metabolic pathways

Members (12):
Pgi, Hex-A, Gapdh2, Pglym78, Ald1, Eno, Gapdh1, Pgk, Tpi, PyK, Pfk, Hex-C

Pathway: Glycolysis (GLYCO)
Identifier: FBgg0002043
Parent terms: subgroup of Carbohydrate metabolism (CARMET)
